Organism: Homo sapiens
Source: miEAA, NPInter precursor

microRNAs (2):
hsa-mir-210 hsa-mir-181d

microRNA set: MAP7D1
